# Blind spot located at fixation point

Organism: Homo sapiens
Source: Enrichr library DisGeNET
Set type: genes associated with a disease
Resource: https://www.disgenet.org

Genes (25):
MT-ND4L, MT-ND1, ABCA4, CNGB3, MT-ND4, PRPH2, ELOVL4, MT-ND5, MT-ND6, RBP3, MT-ATP6, OPA1, PROM1, MT-CO1, DNM1L, OPA3, MT-ND2, NDUFS2, MT-CO3, MFN2, IMPG2, MT-CYB, CACNA1F, RAB28, TMEM126A
